dysplastic nevus syndrome
Homo sapiens, Rat Genome Database disease ontology annotations

A syndrome that is characterized by the presence of multiple dysplastic nevi (atypical moles) and a history of melanoma in two family members.

Identifier: DOID:10041
Synonyms: B K mole syndrome; dysplastic nevi; dysplastic nevus; familial atypical multiple mole-melanoma; FAMMM; FAMM syndrome
Parent terms: is a autosomal dominant disease; is a syndrome; is a Nevus; is a Hereditary Neoplastic Syndromes
Evidence codes: IAGP association of genotype and phenotype

Genes annotated directly (4):
- BRAF (B-Raf proto-oncogene, serine/threonine kinase): IAGP from ClinVar PMID:24446311; IAGP from ClinVar PMID:24920063; IAGP from ClinVar PMID:25741868
- CDKN2A (cyclin dependent kinase inhibitor 2A): IAGP PMID:10338331
- POT1 (protection of telomeres 1): IAGP from ClinVar PMID:28492532
- STK11 (serine/threonine kinase 11): IAGP from ClinVar PMID:19340305; IAGP from ClinVar PMID:25452441; IAGP from ClinVar PMID:25503501; 1 more
